# astral microtubule

Organism: Homo sapiens
Source: miEAA, miRPathDB GO Cellular component mature

microRNAs (4):
hsa-miR-4712-5p hsa-miR-616-3p hsa-miR-770-5p hsa-miR-92a-3p
